venule endothelium, large intestine
Homo sapiens, Human Reference Atlas ASCT+B tables

Located in: submucosa; circular muscle layer; myenteric plexus of Auerbach; longitudinal muscle layer; subserosa; adventitia
Organ: large intestine
References: PMID:24997029; https://doi.org/10.1007/978-1-4939-0897-4_3

Gene markers (3):
CD36, CD34, PECAM1

Protein markers (3):
- CD34 (CD34 molecule)
- CD36 (CD36 molecule (CD36 blood group))
- PECAM1 (platelet and endothelial cell adhesion molecule 1)
